TBX20 (T-box transcription factor 20)
Homo sapiens, ChEA3 tissue library, all tissues

Content: genes co-expressed with the factor in samples of this tissue

Co-expressed genes (299):
RP11-415I12.2, PRSS42P, MYOCD, MYL7, MYL4, ALPK2, NEBL, CTNNA3, CCDC141, PKP2, PRSS44P, BMP5, UNC45B, MYBPC3, NKX2-5, MYH6, RYR2, POPDC2, HSPB7, XPO4, SMYD1, PALM2AKAP2, CHRM2, TNNT2, PLN,
PDK1, MYOM1, SORBS2, HCN4, EMC10, SLC8A1, TECRL, LRRC10, FHOD3, PDLIM5, POPDC1, MYL3, GJA3, FILIP1, HAND2, LDB3, ENTREP1, DOK4, PRSS45P, SPHKAP, KIF26B, CACNA1C, PPP1R12B, STUM, GATA4,
CGNL1, ACTN2, ARHGAP42, TAFA4, SLC27A6, SCN5A, TTN, CORIN, TBX5, TNNI3K, MYO18B, SYNPO2L, MMP15, TNNC1, RNF207, JPH2, CSRP3, MYLK3, ANKRD1, PCDH7, RBM24, ADCY5, XIRP1, SMAD6, ALPK3,
TGFB2, FBN2, MYH7, MYOZ2, SNTA1, MEF2A, NID2, SIPA1L2, LAMA2, TNNI1, AC013461.1, TPM1, GATA6, NPPA, FHL2, DGKI, NUDT4, ADPRHL1, B4GALNT3, SLC4A3, PLEKHA7, SPEG, IRX4, VCAM1, TSPAN9,
FABP3, HRC, MYZAP, STYXL2, PTH1R, SVIL, SMPX, CORO6, LRRN4, ITGB1BP2, CASQ2, DPY19L2P1, USP28, ADCY6, CCDC183, PPFIA4, TNNI3, ATP2A2, COL2A1, SLC41A1, CMYA5, NPPB, PPARGC1A, OBSCN, MYH7B,
LGR4, TBX2, GATA5, MYO18A, NPY6RP, SH3RF2, PDE4DIP, CRIP2, TRIM55, PGM5, PRSS35, MYL9, DMD, ABLIM1, SLC25A4, PPP1R13B, BAMBI, RHOBTB3, VWDE, COL4A5, ZNF704, RP13-726E6.2, PALLD, BLTP3A, OBSL1,
BMP10, CNN1, MLIP, KIF13A, DENND5B, LTBP1, MYOM2, ADAMTS19, EXOC6B, MTUS2, LIFR, HIPK3, HSPB3, WNK2, DPF3, CKMT2, SRL, FGF10, PAM, MFN2, COL18A1, ADGRD1, PFKP, CDH2, MYL2,
TMOD1, NNT, HEPH, LAPTM4B, TRIM63, TACC2, ESRRG, TNFRSF19, RPS3AP34, NMRK2, LAMB2, LIMS2, PTPN13, FRAS1, EPHA7, PTPRD, COL21A1, COL22A1, ENPP7P1, WNT11, ACO2, MICAL3, ATP2B4, CH17-472G23.4, RHOQ,
STRN, PTPN21, TOM1L2, RBM20, CLEC3B, HACD1, FREM2, KCTD12, MTRNR2L4, ASB2, RSPO3, PXDNL, RBPMS, NDUFS1, ADAM11, KLHL31, NRAP, ITGA7, PRKAA2, NEXN, AGL, LMOD2, PLCXD3, SBK2, TET1,
LBH, OGDH, TRDN, DES, SH3BGR, BMPER, KCNQ5, FBXO40, PRELP, ACOT11, SPTBN1, PTP4A3, HHATL, CASZ1, MACF1, PRICKLE1, SYDE2, KDM6A, C1QTNF1, SHD, FZD1, TMEM65, FXYD1, ZFPM2, BMP2,
TMEM245, PDE3A, SAMD4A, KCNN2, DENND5A, ARHGAP31, FLNC, ADAMTS9, MXRA7, INPP5A, GOT1, UACA, SLIT3, PDZRN3, FSIP2, CAP2, TANC1, MPDZ, TLN2, VWA8, UNC5B, NEK7, PFKM, PANK3, CYP2J2,
KTN1, KARS1P2, CAND2, BLTP1, PLXNA4, LAMA1, XPR1, MATN2, SORBS1, NAV1, MCC, MROH7-TTC4, KCNIP2, MTRNR2L6, UBR4, KCNJ5, MDH1, UBR3, RRAD, VCAN, MEIS2, GCOM1, KANK2, FITM1
